Fabry disease
Homo sapiens, DISEASES (Jensen lab), knowledge channel; confidence from 1 to 5

A sphingolipidosis that is characterized by the buildup of globotriaosylceramide in the body's cells and has material basis in X-linked inherited mutations in the GLA gene, encoding alpha-galactosidase A, on chromosome Xq22.

Identifier: DOID:14499
Synonyms: alpha galactosidase A deficiency; alpha galactosidase A deficiency disease; alpha galactosidase deficiency; Anderson-Fabry disease; angiokeratoma corporis diffusum; angiokeratoma diffuse
Parent terms: is a X-linked monogenic disease; is a brain small vessel disease; is a sphingolipidosis

Genes annotated directly (1):
- GLA (galactosidase alpha): confidence 5, MedlinePlus
